Organism: Mus musculus
Source: miEAA, miRTarBase mature

microRNAs (10):
mmu-miR-298-5p mmu-miR-466d-5p mmu-miR-466h-5p mmu-miR-466i-5p mmu-miR-466j mmu-miR-466k mmu-miR-466l-5p mmu-miR-466m-5p mmu-miR-466n-5p mmu-miR-669m-5p

microRNA set: Cacna2d2
